# cysteine-S-conjugate beta-lyase activity

Organism: Xenopus laevis
Source: Gene Ontology annotations
Aspect: molecular function
Evidence codes: IEA electronic annotation

Catalysis of the reaction: S-substituted L-cysteine + H2O = a thiol + NH4+ + pyruvate.

Genes annotated directly (3):
- kyat3.S (kynurenine aminotransferase 3 S homeolog): enables, IEA
- kyat3.L (kynurenine aminotransferase 3 L homeolog): enables, IEA
- kyat1.L (kynurenine aminotransferase 1 L homeolog): enables, IEA

Identifier: GO:0047804
Synonyms: cysteine-S-conjugate b-lyase activity
Parent terms: is a carbon-sulfur lyase activity
